Organism: Homo sapiens
Source: DisGeNET, all sources
Class: Disease or Syndrome

Score 0.1 to 0.3 (8):
APLP2, CAT, NQO1, GOT2, AIMP1, ATG7, CLEC16A, LRRK2

Score below 0.1, mostly text-mined (152):
AMH SMN1 FXN RHO SMN2 DMD STMN1 SNRPN VCP SNURF RPE65 BEST1 SPTLC1 AR HTT OAT SOD1 TIMP3 IL1B IL6 LMNA ABCA4 CHM EPO GABPA
IL1A MAPT NFE2L2 TRH DYSF AIPL1 NAT2 ADRA1A ADRA2B APP STS BCHE BRS3 CACNA1A CAPN1 CFTR CHI3L1 CHIT1 CLN3 CNTF CORD1 CTF1 DDIT3 DIO2 EDNRA
EIF4G2 F13A1 F13B FGF5 FLNA FMR1 FUS GAA MSTN GPR42 GTF2H1 HSPD1 IGHMBP2 IL17A LMNB1 LPL MITF ATXN3 MMP3 MTF1 NUDT1 MVD MYOG NOTCH3 PGF
PHB1 SERPINI1 PIK3CA PIK3CB PIK3CD PIK3CG PRNP PSMD2 PRPH2 RPGR RS1 RTN2 SALL1 ATXN7 SGSH SLC18A2 SMS SNRPB SPAST SSTR4 TGM1 TIA1 TNF TTR TYRP1
UCHL1 VEGFA FZD4 PLA2G6 RIPK1 FGF18 APLN SQSTM1 LPAR2 TBPL1 SIGMAR1 CFDP1 KHDRBS1 CXCR6 SNRNP200 SIRT1 CRB1 CLCF1 LPAR3 NUP62 FBXO7 FBXO9 IL22 GEMIN4 IMPG2
DCTN4 SIRT6 ELP3 ATF7IP VPS35 ANKH ACKR3 TRPV4 LGR6 CEP290 RTBDN SLC4A11 FBXO32 DACH2 MRGPRX3 MRGPRX4 GPR151 RSS OXER1 GPRC6A MFSD8 MRGPRX1 H19 VN1R17P GPR166P
PLF MIR497

Disease: Degenerative disorder
UMLS: C1285162
